Charcot-Marie-Tooth disease axonal type 2X
Rattus norvegicus, Alliance of Genome Resources disease annotations

A Charcot-Marie-Tooth disease type 2 that has material basis in homozygous or compound heterozygous mutation in the SPG11 gene on chromosome 15q21.

Identifier: DOID:0110176
Synonyms: Charcot-Marie-Tooth disease, autosomal recessive, type 2X; Charcot-Marie-Tooth disease, axonal, autosomal recessive, type 2X; CHARCOT-MARIE-TOOTH NEUROPATHY, TYPE 2X; CMT2X
Parent terms: is a Charcot-Marie-Tooth disease type 2; is a autosomal recessive disease
Evidence codes: IEA electronic annotation

Associated genes (1):
- Spg11 (SPG11 vesicle trafficking associated, spatacsin): implicated via orthology, IEA based on SPG11 (Hsa)
